# glycine:proton antiporter activity

Organism: Homo sapiens
Source: Gene Ontology annotations
Aspect: molecular function
Evidence codes: IEA electronic annotation; ISS sequence or structural similarity

Enables the transfer of a solute or solutes from one side of a membrane to the other according to the reaction: glycine(out) + H+(in) = glycine(in) + H+(out).

Genes annotated directly (1):
- SLC32A1 (solute carrier family 32 member 1): enables, ISS; IEA

Identifier: GO:0140799
Parent terms: is a proton transmembrane transporter activity; is a glycine transmembrane transporter activity; is a amino acid:monoatomic cation antiporter activity
